Organism: Arabidopsis thaliana
Source: Gene Ontology annotations
Aspect: biological process
Evidence codes: IBA biological aspect of ancestor; IMP mutant phenotype

Genes annotated directly (3):
- SIEL (ARM repeat superfamily protein): acts upstream of or within, IMP PMID:27780203 | involved in, IBA
- EMB1895 (ARM repeat superfamily protein): acts upstream of or within, IMP PMID:27780203 | involved in, IBA
- AT3G07530 (integrator complex subunit): involved in, IBA

Further genes annotated to more specific terms (9):
AT1G60080, AT2G07110, AT3G46210, AT5G51170, CER7, RRP4, RRP41, RRP41L, RRP45a

GO term: snRNA 3'-end processing
Any process involved in forming the mature 3' end of an snRNA molecule.
Identifier: GO:0034472
Synonyms: snRNA 3' end processing
Parent terms: is a snRNA processing; is a RNA 3'-end processing
Child terms with annotated genes: U1 snRNA 3'-end processing (3); U4 snRNA 3'-end processing (8); U5 snRNA 3'-end processing (3); U6 snRNA 3'-end processing (1)
